Organism: Mus musculus
Source: miEAA, Cellular miRNAome Highly expressed mature

microRNAs (9):
mmu-miR-127-3p, mmu-let-7c-5p, mmu-miR-92a-3p, mmu-miR-222-3p, mmu-miR-100-5p, mmu-let-7f-5p, mmu-miR-99b-5p, mmu-miR-22-3p, mmu-miR-125b-5p

microRNA set: Highly expressed in Fibroblast eye
